muscle cell cellular homeostasis
Canis lupus familiaris, Gene Ontology annotations

The cellular homeostatic process that preserves a muscle cell in a stable functional or structural state.

Identifier: GO:0046716
Parent terms: is a cellular homeostasis
Aspect: biological process
Evidence codes: IBA biological aspect of ancestor; IEA electronic annotation

Genes annotated directly (4):
- BAG3 (BAG cochaperone 3): involved in, IEA
- MSTN (myostatin): involved in, IEA
- MTM1 (myotubularin 1): involved in, IBA; IEA
- PFKM (phosphofructokinase, muscle): involved in, IEA
